Organism: Homo sapiens
Source: Rat Genome Database disease ontology annotations
Evidence codes: EXP inferred from experiment; IAGP association of genotype and phenotype; IDA direct assay; IEP expression pattern; ISO sequence orthology; ISS sequence or structural similarity

Genes annotated directly (45):
- IL1B (interleukin 1 beta): EXP from CTD PMID:1884014
- HOXD13 (homeobox D13): EXP from CTD PMID:27725143
- C5 (complement C5): IDA PMID:10516626; ISO PMID:10188960
- IFNA2 (interferon alpha 2): EXP from CTD PMID:1670585
- UGT1A1 (UDP glucuronosyltransferase family 1 member A1): EXP from CTD PMID:17549067
- VPS13B (vacuolar protein sorting 13 homolog B): IAGP from ClinVar; IAGP from ClinVar PMID:15141358
- RNF128 (ring finger protein 128): IAGP from ClinVar PMID:25741868
- AP3B1 (adaptor related protein complex 3 subunit beta 1): IAGP PMID:12125811
- SLC34A1 (solute carrier family 34 member 1): IAGP from ClinVar PMID:25741868
- TNF (tumor necrosis factor): IDA PMID:15986200
- STAT3 (signal transducer and activator of transcription 3): ISO PMID:22591296
- CSF3 (colony stimulating factor 3): EXP from CTD PMID:11712802; IDA PMID:10654961
- TPP2 (tripeptidyl peptidase 2): IAGP from ClinVar PMID:25741868
- CIC (capicua transcriptional repressor): IAGP from ClinVar
- ITGAM (integrin subunit alpha M): ISO PMID:8835801
- XRCC4 (X-ray repair cross complementing 4): IAGP from ClinVar PMID:25741868
- ABCB1 (ATP binding cassette subfamily B member 1): EXP from CTD PMID:16950614
- CSF2 (colony stimulating factor 2): EXP from CTD PMID:11264156 | treatment, IDA PMID:10832225
- PTAFR (platelet activating factor receptor): treatment, ISO PMID:3011900
- NUDT15 (nudix hydrolase 15): ISS from MouseDO
- AARS2 (alanyl-tRNA synthetase 2, mitochondrial): IAGP from ClinVar PMID:25741868
- MTHFR (methylenetetrahydrofolate reductase): EXP from CTD PMID:19391036
- SLC35A2 (solute carrier family 35 member A2): IAGP from ClinVar PMID:25741868
- TCIRG1 (T cell immune regulator 1, ATPase H+ transporting V0 subunit a3): IAGP from ClinVar; IAGP from ClinVar PMID:25741868; IAGP from ClinVar PMID:28492532
- ELANE (elastase, neutrophil expressed): EXP from CTD PMID:17436313; IAGP from ClinVar PMID:10581030
- RPS14 (ribosomal protein S14): EXP from CTD PMID:27725143
- MKI67 (marker of proliferation Ki-67): IEP PMID:22092365
- NUP98 (nucleoporin 98 and 96 precursor): EXP from CTD PMID:27725143
- MAPK8IP3 (mitogen-activated protein kinase 8 interacting protein 3): IAGP from ClinVar
- NFKB1 (nuclear factor kappa B subunit 1): IAGP from ClinVar PMID:25741868
- FCGR2B (Fc gamma receptor IIb): EXP from CTD PMID:10848805
- STAT2 (signal transducer and activator of transcription 2): susceptibility, IAGP PMID:19200137
- TONSL (tonsoku like, DNA repair protein): IAGP from ClinVar PMID:25741868
- PIK3CA (phosphatidylinositol-4,5-bisphosphate 3-kinase catalytic subunit alpha): IAGP from ClinVar
- TPMT (thiopurine S-methyltransferase): EXP from CTD PMID:18662289
- FCGR2A (Fc gamma receptor IIa): IAGP PMID:11295474
- DPYD (dihydropyrimidine dehydrogenase): EXP from CTD PMID:12562666
- SMARCD2 (SWI/SNF related BAF chromatin remodeling complex subunit D2): EXP from CTD PMID:28369036
- JAGN1 (jagunal vesicle mediated transporter 1): EXP from CTD PMID:25129144
- C5AR1 (complement C5a receptor 1): ISO PMID:10516626
- F10 (coagulation factor X): IAGP from ClinVar PMID:12028042
- GSTT1 (glutathione S-transferase theta 1): susceptibility, IAGP PMID:19555437
- SASH3 (SAM and SH3 domain containing 3): IAGP from ClinVar PMID:25741868
- GFI1 (growth factor independent 1 transcriptional repressor): ISO PMID:11810106; ISO PMID:22684987
- TNFRSF10A (TNF receptor superfamily member 10a): EXP from CTD PMID:19652058

Further genes annotated to more specific terms (45):
HLA-DQB1 VPS45 GATA6 CYP2C8 CPT2 G6PC3 FCHO1 ABCC2 IL1A CCL2 TEK ITPA USB1 HAX1 MDM2 CLPB SOD2 FCGR3A CYP3A5 SRP68 HIVEP2 TERT SRPRA GATA1 VMA22
TP53 PIP4K2B CSF3R SEC61A1 WAS ERCC2 CXCR2 ERCC1 GSTP1 WDR1 ERCC6 MBL2 POLD1 CXCR4 SLCO1B3 ACE RBSN ARV1 SRP54 DBR1

Disease: neutropenia
A decrease in the number of NEUTROPHILS found in the blood.
Identifier: DOID:1227
Synonyms: DECREASED TOTAL NEUTROPHIL COUNT; neutropenias
Parent terms: is a agranulocytosis
Child terms with annotated genes: severe congenital neutropenia (21); poikiloderma with neutropenia (1); congenital myelofibrosis with anemia, neutropenia, developmental delay, and ocular abnormalities (1); 3-methylglutaconic aciduria type 7 (2); X-linked dyserythropoietic anemia (1); cyclic hematopoiesis (3); Severe Chronic Neutropenia (1); Drug-induced Neutropenia (23); WHIM Syndrome (1); Lazy Leukocyte Syndrome (1); Nonimmune Chronic Idiopathic Neutropenia, Adult (2); Febrile Neutropenia (9); XEROSIS AND GROWTH FAILURE WITH IMMUNE AND PULMONARY DYSFUNCTION SYNDROME (1)
